Organism: Schizosaccharomyces pombe
Source: PomBase single-locus phenotype annotations

Genes whose perturbation gives this phenotype (1):
- vht1 (plasma membrane vitamin H transmembrane transporter Vht1): vht1delta (deletion, Western blot assay) PMID:27687771

Phenotype: decreased protein biotinylation during vegetative growth
A cellular process phenotype observed in the vegetative growth phase of the life cycle in which the biotinylation of one or more specific proteins, or of specific protein sites, occurs to a lower extent than normal.
Identifier: FYPO:0005852
Synonyms: reduced protein biotinylation during vegetative growth
Parent terms: is a decreased protein modification during vegetative growth; is a abnormal protein biotinylation during vegetative growth
